Organism: Xenopus tropicalis
Source: Alliance of Genome Resources disease annotations
Evidence codes: IEA electronic annotation

Associated genes (2):
- ehmt1 (euchromatic histone-lysine N-methyltransferase 1): implicated via orthology, IEA based on EHMT1 (Hsa), Ehmt1 (Mmu), G9a (Dme)
- ehmt2 (euchromatic histone-lysine N-methyltransferase 2): implicated via orthology, IEA based on G9a (Dme)

Disease: Kleefstra syndrome 1
A Kleefstra syndrome that is characterized by severe mental retardation, hypotonia, microcephaly, epileptic seizures, flat face with hypertelorism, synophrys, anteverted nares, everted lower lip, carp mouth with macroglossia, and heart defects and that has material basis in a microdeletion in the chromosome region 9q34.3 or by a point mutation in the EHMT1 gene located in that region.
Identifier: DOID:0060352
Synonyms: 9q34.3 deletion syndrome; 9q34.3 microdeletion syndrome; 9q34 deletion syndrome; 9q subtelomeric deletion syndrome; 9q- syndrome; chromosome 9q34.3 deletion syndrome
Parent terms: is a autosomal dominant disease; is a chromosomal deletion syndrome; is a Kleefstra syndrome
